Compound: Epiblastin A
Species: Homo sapiens
Database: Probes & Drugs

Targets (8):
- BRSK1 (BR serine/threonine kinase 1): biochemical pActivity 4.62
- CSNK1A1 (casein kinase 1 alpha 1): biochemical pActivity 5.05
- CSNK1D (casein kinase 1 delta): biochemical pActivity 6.3
- CSNK1E (casein kinase 1 epsilon): biochemical pActivity 5.33
- EEF2K (eukaryotic elongation factor 2 kinase): biochemical pActivity 4.56
- EGFR (epidermal growth factor receptor): biochemical pActivity 5.08
- MKNK2 (MAPK interacting serine/threonine kinase 2): biochemical pActivity 4.35
- RIPK2 (receptor interacting serine/threonine kinase 2): biochemical pActivity 4.42
